Organism: Homo sapiens
Source: Gene Ontology annotations
Aspect: biological process
Evidence codes: IBA biological aspect of ancestor; IDA direct assay; IEA electronic annotation; IGI genetic interaction; IMP mutant phenotype; ISS sequence or structural similarity; TAS traceable author statement

Genes annotated directly (99):
- MIR15B (microRNA 15b): involved in, IGI with RNAcentral:URS00004BCD9C_9606, INS (has input INSR; occurs in striated muscle cell) PMID:25403480; IDA (has input INSR; occurs in liver; part of negative regulation of insulin receptor signaling pathway) PMID:26179126
- MIR299 (microRNA 299): involved in, IDA (has input CDKN1A) PMID:20190813
- MIR590 (microRNA 590): involved in, IDA (has input ZNF143) PMID:24952353; IDA (has input TGFBR2) PMID:19398468
- MIRLET7I (microRNA let-7i): involved in, IDA (has input TLR4; occurs in cholangiocyte) PMID:17660297
- MIR141 (microRNA 141): involved in, IGI with RNAcentral:URS0000192F9C_9606 PMID:21224847
- MIR877 (microRNA 877): involved in, IDA (has input IL1B; occurs in mesangial cell) PMID:27542871
- MIR379 (microRNA 379): involved in, IDA (has input PTK2) PMID:26944318
- MIR144 (microRNA 144): involved in, IDA (has input APP; occurs in neuron; part of negative regulation of amyloid precursor protein biosynthetic process) PMID:27329039
- EIF4ENIF1 (eukaryotic translation initiation factor 4E nuclear import factor 1): acts upstream of positive effect, IDA PMID:24335285; IDA PMID:27342281; IDA PMID:28487484; IDA PMID:32354837
- MIR181D (microRNA 181d): involved in, IMP (has input DUSP10; part of cellular response to toxic substance) PMID:23993976
- MIR106A (microRNA 106a): involved in, IDA (has input APP; part of negative regulation of amyloid precursor protein biosynthetic process) PMID:18684319; IDA (has input BMP2; occurs in mesenchymal stem cell of adipose tissue; part of negative regulation of chemokine production) PMID:23399447; IDA (has input SIRPA; occurs in monocyte) PMID:23562609
- MIR205 (microRNA 205): involved in, IDA (has input LRP1) PMID:19665999; IDA (has input SMAD4; occurs in endothelial cell) PMID:23800974; IDA (has input SMAD1; occurs in endothelial cell) PMID:23800974; IDA (has input RUNX2; occurs in aortic smooth muscle cell; causally upstream of negative regulation of SMAD protein signal transduction) PMID:25012146; 3 more
- MIR1271 (microRNA 1271): involved in, IDA (has input IRS1; occurs in hepatocyte; has input INSR; occurs in hepatocyte) PMID:27613089
- MIR16-1 (microRNA 16-1): involved in, IDA (has input VEGFA; has input AKT3) PMID:23233752; IGI with RNAcentral:URS00004AD914_9606, INS (has input INSR; occurs in striated muscle cell) PMID:25403480
- MIR135B (microRNA 135b): involved in, IDA (has input TGFBR1; part of nervous system development; occurs in embryonic stem cell; has input BMPR2; part of nervous system development) PMID:24802670; IDA (has input MEF2C; positively regulates blood vessel endothelial cell migration; occurs in endothelial cell of umbilical vein; has input MEF2C; positively regulates vascular associated smooth muscle cell proliferation) PMID:26184978
- WTIP (WT1 interacting protein): involved in, IMP PMID:20616046; IBA; IEA
- MIR218-1 (microRNA 218-1): involved in, IDA (has input COL1A1; occurs in stellate neuron) PMID:19913496; IDA (has input SP1; occurs in stellate neuron) PMID:19913496; IDA (has input EGFR) PMID:27057632
- MIR365A (microRNA 365a): involved in, IDA (has input IL6) PMID:21518763
- MIRLET7A1 (microRNA let-7a-1): involved in, IDA PMID:17671087
- MIR148A (microRNA 148a): involved in, IDA (has input NR1I2; occurs in hepatocyte) PMID:18268015
- MIR24-1 (microRNA 24-1): involved in, IDA (has input BCAR1; part of negative regulation of cell migration; has input BCAR1; part of negative regulation of cell population proliferation) PMID:28337997
- AGO2 (argonaute RISC catalytic component 2): involved in, IDA PMID:17671087; IMP PMID:18771919; IDA PMID:19801630; IDA PMID:23409027; 1 more
- MIR21 (microRNA 21): involved in, IDA (has input PDCD4; part of cellular response to transforming growth factor beta stimulus; positively regulates endothelial cell migration; occurs in pulmonary valve; occurs in endothelial cell) PMID:23578931; IDA (has input CBX4) PMID:25327529; IDA (has input BCL10) PMID:25327529; IDA (has input HMGB1) PMID:25327529; 17 more
- LIMD1 (LIM domain containing 1): involved in, IMP PMID:20616046; IBA; IEA
- MIR29B1 (microRNA 29b-1): involved in, IDA (has input MCL1) PMID:17404574; IDA (has input MMP2) PMID:20657750
- MIR200C (microRNA 200c): involved in, IGI with RNAcentral:URS000003E1A9_9606 PMID:21224847; IDA (has input SRSF2) PMID:29331391; IDA (has input LRP1; occurs in brain microvascular endothelial cell) PMID:30923833
- TNRC6A (trinucleotide repeat containing adaptor 6A): involved in, IDA PMID:17671087; IEA
- MIR212 (microRNA 212): involved in, IDA (has input KCNJ2; causally upstream of negative regulation of potassium ion transmembrane transport) PMID:22880819
- MIR181A2 (microRNA 181a-2): involved in, IMP (has input DUSP10; part of cellular response to toxic substance) PMID:23993976
- MIR181C (microRNA 181c): involved in, IDA (has input IL2) PMID:21112091
- MIR29A (microRNA 29a): involved in, IDA (has input CD276) PMID:19584290
- MIR92A1 (microRNA 92a-1): involved in, IDA (has input RECK; causally upstream of negative regulation of extracellular matrix disassembly) PMID:23820254; IDA (has input PTEN) PMID:24026406
- TNRC6C (trinucleotide repeat containing adaptor 6C): involved in, TAS PMID:21984184; IEA
- MIR17 (microRNA 17): involved in, IMP (has input BMPR2) PMID:19390056; IDA (has input BMP2; occurs in mesenchymal stem cell of adipose tissue; part of negative regulation of chemokine production) PMID:23399447; IDA (has input SIRPA; occurs in monocyte; positively regulates cytokine production involved in inflammatory response) PMID:23562609
- MIR10B (microRNA 10b): involved in, IDA (has input PPARA; occurs in hepatocyte) PMID:19780876
- MIR148B (microRNA 148b): involved in, IDA (has input NRAS) PMID:23233531; IDA (has input PIK3CA) PMID:23233531; IDA (has input ROCK1) PMID:23233531
- MIR181B1 (microRNA 181b-1): involved in, IMP (has input DUSP10; part of cellular response to toxic substance) PMID:23993976; IMP (has input IL6; occurs in macrophage) PMID:25762865
- MIR503 (microRNA 503): involved in, IDA (has input CCND1) PMID:21220732
- MIR132 (microRNA 132): involved in, IDA (has input CDKN1A) PMID:20190813
- MIR106B (microRNA 106b): involved in, IDA (has input CDKN1A) PMID:19153141
- MIR107 (microRNA 107): involved in, IDA (has input CYP2C8; occurs in hepatocyte) PMID:22723340; IGI with RNAcentral:URS0000476BE1_9606 (has input LRP1) PMID:30089260
- MIR495 (microRNA 495): involved in, IDA (has input ABCB1; causally upstream of negative regulation of xenobiotic detoxification by transmembrane export across the plasma membrane) PMID:28411377
- MIR98 (microRNA 98): involved in, IDA (has input SNX6; occurs in neuron; positively regulates neuron apoptotic process) PMID:27541017
- AGO3 (argonaute RISC catalytic component 3): involved in, IDA PMID:18771919; IEA
- MIR200B (microRNA 200b): involved in, IDA (has input LRP1; occurs in brain microvascular endothelial cell) PMID:30923833
- MIR15A (microRNA 15a): involved in, IDA (has input VEGFA; has input AKT3) PMID:23233752
- MIR20A (microRNA 20a): involved in, IMP (has input BMPR2) PMID:19390056; IDA (has input SIRPA; occurs in monocyte) PMID:23562609
- MIR100 (microRNA 100): involved in, IDA (has input CXCL8; occurs in mesangial cell) PMID:27542871
- MIR31 (microRNA 31): involved in, IDA (has input TIAM1) PMID:20826792; IDA (has input DMD; occurs in regular atrial cardiac myocyte) PMID:27225184
- MIR378A (microRNA 378a): involved in, IDA (has input CYP2E1; causally upstream of xenobiotic metabolic process) PMID:19945440
- TRIM71 (tripartite motif containing 71): involved in, ISS; IEA
- MIR19B1 (microRNA 19b-1): involved in, IDA (has input DKK3) PMID:21796614; IDA (has input TLR2; occurs in synovial cell; occurs in layer of synovial tissue; occurs in knee joint) PMID:22105995
- MIR145 (microRNA 145): involved in, IDA (has input RTKN) PMID:19360360; IDA (has input FLI1) PMID:20737575; IDA (part of negative regulation of cell migration; has input ADAM17; occurs in glial cell) PMID:23076445
- ZFP36 (ZFP36 zinc finger CCCH-type): involved in, ISS; IEA
- MIR659 (microRNA 659): involved in, IMP (has input GRN; occurs in cerebellum) PMID:18723524
- MIR133B (microRNA 133b): involved in, IDA (has input FGFR1) PMID:23296701; IDA (has input GLI1) PMID:24443799; IDA (has input KCNH2) PMID:25355491
- AGO4 (argonaute RISC component 4): involved in, IDA PMID:18771919; IEA
- TNRC6B (trinucleotide repeat containing adaptor 6B): acts upstream of positive effect, IDA PMID:32354837 | involved in, IEA
- MIR298 (microRNA 298): involved in, IDA (has input CDKN1A) PMID:20190813
- MIR874 (microRNA 874): involved in, IMP (has input STAT3; part of negative regulation of receptor signaling pathway via STAT) PMID:25596740
- MIR208A (microRNA 208a): involved in, IDA (has input CDKN1A) PMID:20190813
- MIR27B (microRNA 27b): involved in, IDA (has input CYP1B1; negatively regulates monooxygenase activity) PMID:16982751; IDA (has input PPARA; occurs in liver) PMID:21562928; IDA (has input SEMA6A; occurs in endothelial cell of umbilical vein; positively regulates sprouting angiogenesis) PMID:22184411
- MIR6086 (microRNA 6086): involved in, IDA (has input CDH5; occurs in endothelial cell of umbilical vein) PMID:22142236
- MIR128-1 (microRNA 128-1): involved in, IDA (has input EPHB2; part of positive regulation of cell adhesion; part of negative regulation of cell migration) PMID:23835497
- MIR29C (microRNA 29c): involved in, IDA (has input BACE1; occurs in neuron) PMID:21565331
- MIR9-1 (microRNA 9-1): involved in, IDA (has input LGALSL) PMID:25809226
- MIR26B (microRNA 26b): involved in, IDA (has input SMAD1; occurs in liver; part of negative regulation of SMAD protein signal transduction) PMID:27027434
- EIF4G1 (eukaryotic translation initiation factor 4 gamma 1): involved in, IDA PMID:23409027; TAS PMID:25765080
- MIR210 (microRNA 210): involved in, IDA (has input EFNA3; occurs in endothelial cell of umbilical vein; positively regulates angiogenesis) PMID:18417479
- MIR126 (microRNA 126): involved in, IDA (has input CRK; occurs in gastric gland) PMID:20619534
- DDX6 (DEAD-box helicase 6): acts upstream of positive effect, IDA PMID:27342281
- MIR483 (microRNA 483): involved in, IDA (has input SRF; occurs in blood vessel endothelial cell) PMID:21893058
- EIF4E2 (eukaryotic translation initiation factor 4E family member 2): acts upstream of positive effect, IDA PMID:28487484
- MIR214 (microRNA 214): involved in, IDA (has input JAG1) PMID:22336710
- RBM4 (RNA binding motif protein 4): involved in, IDA PMID:19801630
- MIR345 (microRNA 345): involved in, IDA (has input CDKN1A) PMID:20190813
- MIR520B (microRNA 520b): involved in, IDA (has input CD46) PMID:20574151
- MIR138-1 (microRNA 138-1): involved in, IDA (has input ROCK2; negatively regulates cell migration; has input ROCK2; negatively regulates stress fiber assembly) PMID:20232393; IDA (has input PTK2; part of negative regulation of osteoblast differentiation; occurs in mesenchymal stem cell of the bone marrow) PMID:21444814
- MIR499A (microRNA 499a): involved in, IDA (has input CACNB2; occurs in cardiac atrium; causally upstream of negative regulation of calcium ion transmembrane transport) PMID:28239561; IDA (has input MEF2C; positively regulates blood vessel endothelial cell migration; occurs in endothelial cell of umbilical vein; has input MEF2C; positively regulates vascular associated smooth muscle cell proliferation) PMID:26184978
- MIR125B1 (microRNA 125b-1): involved in, IDA (has input FGFR2; occurs in keratinocyte; causally upstream of negative regulation of keratinocyte proliferation) PMID:21412257; IDA (has input CDH5; occurs in endothelial cell of umbilical vein; negatively regulates angiogenesis) PMID:22391569
- MIR96 (microRNA 96): involved in, IDA (has input HTR1B; occurs in female organism; occurs in smooth muscle cell of the pulmonary artery) PMID:25871906
- MIR520E (microRNA 520e): involved in, IDA (has input CD46) PMID:20574151
- MIR103A1 (microRNA 103a-1): involved in, IDA (has input CYP2C8; occurs in hepatocyte) PMID:22723340; IGI with RNAcentral:URS00005743AE_9606 (has input LRP1) PMID:30089260
- MIR520C (microRNA 520c): involved in, IDA (has input APP) PMID:18684319
- MIR939 (microRNA 939): involved in, IDA (has input JUP) PMID:28115160
- MIR221 (microRNA 221): involved in, IMP (has input CDKN1B; occurs in smooth muscle cell of the pulmonary artery; part of platelet-derived growth factor receptor signaling pathway; regulates vascular associated smooth muscle cell proliferation) PMID:19088079; IDA (has input BMF; regulates apoptotic process) PMID:19671867; IDA (has input ICAM1; occurs in cholangiocyte) PMID:20110463
- AJUBA (ajuba LIM protein): involved in, IMP PMID:20616046; IBA; IEA
- EIF6 (eukaryotic translation initiation factor 6): involved in, IMP PMID:17507929
- AGO1 (argonaute RISC component 1): involved in, IDA PMID:18771919; IEA
- MIR182 (microRNA 182): involved in, IDA (has input FBXW7; part of cellular response to cholesterol) PMID:23823476
- MIR346 (microRNA 346): involved in, IDA (has input GSK3B; occurs in mesenchymal stem cell of the bone marrow; part of mesenchymal stem cell differentiation) PMID:24023731
- MIR27A (microRNA 27a): involved in, IDA (has input CBX4) PMID:25327529; IDA (has input MAP2K7) PMID:25327529; IDA (has input TLR3) PMID:25327529; IDA (has input ICOSLG) PMID:25327529; 15 more
- MIR204 (microRNA 204): involved in, IDA (has input ATF2; negatively regulates cardiac muscle myoblast proliferation) PMID:22982025; IDA (has input SMAD4; occurs in lens epithelial cell; part of negative regulation of SMAD protein signal transduction) PMID:23221074
- MIR146A (microRNA 146a): involved in, IDA (has input ROCK1; occurs in neural cell; part of negative regulation of intracellular signal transduction) PMID:27221467; IDA (has input LRP2; occurs in neuron) PMID:27241555
- MIR28 (microRNA 28): involved in, IDA (has input CDKN1A) PMID:20190813
- MIR125A (microRNA 125a): involved in, IDA (has input SMAD4; occurs in embryonic stem cell; part of neuron fate specification) PMID:22357933
- MIR101-1 (microRNA 101-1): involved in, IDA (has input APP; occurs in astrocyte) PMID:21172309; IDA (has input TLR2) PMID:26022377
- MIR134 (microRNA 134): involved in, IDA (has input MEIS2; negatively regulates mitotic cell cycle) PMID:26512644
- MIR1-1 (microRNA 1-1): involved in, IDA (has input IGF1; occurs in cardiac muscle cell) PMID:19933931; IDA (has input PIM1) PMID:21051663; IDA (has input BDNF; occurs in retinal pigment epithelial cell) PMID:24804980

Complexes and other annotated entities (4):
- hsa-miR-124-3p: involved in, IDA (has input PTBP1; occurs in smooth muscle cell of the pulmonary artery; part of cellular response to hypoxia) PMID:23853098
- Hsa-Mir-133-P2-v2_3p (mature (guide)): involved in, IDA (has input TGFB1) PMID:19398468
- hsa-miR-155-5p: involved in, IDA (has input MYD88; negatively regulates cytokine production involved in inflammatory response) PMID:20219467
- hsa-miR-6087: involved in, IDA (has input ENG; occurs in endothelial cell of umbilical vein) PMID:22142236

GO term: miRNA-mediated gene silencing by inhibition of translation
An RNA interference pathway in which microRNAs (miRNAs) block the translation of target mRNAs into proteins. Once incorporated into a RNA-induced silencing complex (RISC), a miRNA will typically mediate repression of translation if the miRNA imperfectly base-pairs with the 3' untranslated regions of target mRNAs.
Identifier: GO:0035278
Synonyms: down regulation of translation involved in gene silencing by miRNA; down-regulation of translation involved in gene silencing by miRNA; downregulation of translation involved in gene silencing by miRNA; gene silencing by miRNA, negative regulation of translation; miRNA mediated inhibition of translation; negative regulation of translation involved in gene silencing by microRNA
Parent terms: is a negative regulation of translation; is a miRNA-mediated post-transcriptional gene silencing
